Organism: Homo sapiens
Source: DisGeNET, all sources
Class: Congenital Abnormality

Score 0.1 to 0.3 (35):
- ACTB (actin beta)
- RERE (arginine-glutamic acid dipeptide repeats)
- CHRNG (cholinergic receptor nicotinic gamma subunit)
- CTBP1 (C-terminal binding protein 1)
- GABRD (gamma-aminobutyric acid type A receptor subunit delta)
- GLI3 (GLI family zinc finger 3)
- LETM1 (leucine zipper and EF-hand containing transmembrane protein 1)
- LFNG (LFNG O-fucosylpeptide 3-beta-N-acetylglucosaminyltransferase)
- MYH3 (myosin heavy chain 3)
- ROR2 (ROR family WNT receptor 2)
- SIX6 (SIX homeobox 6)
- PTCH1 (patched 1)
- SKI (SKI proto-oncogene)
- SON (SON DNA and RNA binding protein)
- SOX2 (SRY-box transcription factor 2)
- MAP3K7 (mitogen-activated protein kinase kinase kinase 7)
- TBX2 (T-box transcription factor 2)
- WHCR (Wolf-Hirschhorn syndrome)
- NSD2 (nuclear receptor binding SET domain protein 2)
- NELFA (negative elongation factor complex member A)
- KCNAB2 (potassium voltage-gated channel subfamily A regulatory beta subunit 2)
- PTCH2 (patched 2)
- COG1 (component of oligomeric golgi complex 1)
- RECQL4 (RecQ like helicase 4)
- DLL3 (delta like canonical Notch ligand 3)
- CPLX1 (complexin 1)
- ANKRD11 (ankyrin repeat domain 11)
- SUFU (SUFU negative regulator of hedgehog signaling)
- FGFRL1 (fibroblast growth factor receptor like 1)
- TMCO1 (transmembrane and coiled-coil domains 1)
- PRDM16 (PR/SET domain 16)
- NXN (nucleoredoxin)
- HES7 (hes family bHLH transcription factor 7)
- RIPPLY2 (ripply transcriptional repressor 2)
- MESP2 (mesoderm posterior bHLH transcription factor 2)

Score below 0.1, mostly text-mined (2):
FOXO1, SIM1

Disease: Congenital fusion of ribs
UMLS: C0265695
